Disease: nuclear type mitochondrial complex I deficiency 26
Species: Rattus norvegicus
Database: Rat Genome Database disease ontology annotations
Description: A nuclear type mitochondrial complex I deficiency that has material basis in homozygous or compound heterozygous mutation in the NDUFA9 gene on chromosome 12p13.32.
Identifier: DOID:0112086
Synonyms: MC1DN26
Parent terms: is a autosomal recessive disease; is a nuclear type mitochondrial complex I deficiency
Evidence codes: ISO sequence orthology

Genes annotated directly (1):
- Ndufa9 (NADH:ubiquinone oxidoreductase subunit A9): ISO from OMIM; ISO from ClinVar PMID:25741868
